Organism: Homo sapiens
Source: ChEA3 tissue library, retina
Content: genes co-expressed with the factor in samples of this tissue

Co-expressed genes (300):
SLC24A5, SLC35D3, PYGM, SLC5A6, SGK1, CBX3P7, TYR, RENBP, GPR143, SERPINF2, NYX, SOSTDC1, TMEM255A, ITPKB, LDHAL6EP, ZSWIM5P2, IL17RE, CYP27A1, CYTL1, MFRP, SLC45A2, UNC13D, FAM178B, ACY1, CFHR1,
TMEM88, RP11-3K24.1, GSX2, CERS1, OR51E2, CDO1, TCEA1P3, MYRF, BAIAP2, ARHGEF3, STX8P1, SYT17, ST3GAL4, TPRN, CDKN1C, LIPE, SLC29A4, AC093787.1, PPARGC1A, PLEKHG6, PPFIBP2, MYBPH, SFRP5, ZNF511-PRAP1, SLC4A4,
DENND1C, CSF1R, RBM47, DSC1, AC007325.2, SIRT2, SCARB1, HLA-U, ABCB9, TMEM151A, TTLL4, EEF1DP1, INPP5K, FN3K, PTH, BTC, ITGB4, LRRN2, TM7SF2, TMC4, ALDH3B1, PAK6, TMEM139, XXBAC-BPG181B23.6, TMEM98,
PAK4, TMEM164, CRISPLD1, SLC4A2, SEMA4A, CRB3, COX6CP5, LHFPL6, TPD52L1, TSKU, SYTL3, GSTK1, TNFRSF14, HSD17B2, HIGD2A, HACL2, GDF1, MEIS3P2, ITIH5, DUSP4, SLC7A8, AKT2, DAAM2, EPB41L4B, ACOX2,
PSKH1, TOM1, VPS18, ARMC8P1, PLD5, TUBA8, OCA2, CA4, TMEM86A, SMARCE1P5, CDK18, PLCD1, TSPAN10, RPL37P15, TMEM205, STIM1, MITF, LINC03040, LRCOL1, SLC19A1, NDUFB5, CD79B, KCNQ4, MTRNR2L4, FAM174B,
PLTP, KLK11, TEX2, TUBB4A, ARSD, ERF, RAB38, ZNF280A, PHETA2, ABCA2, SERPINB9, SOX10, ZBED3, PTK2B, SLC13A3, RPRM, AC090505.5, RP11-639F1.2, SLC2A1, TRIM47, CYB5R2, GULP1, G6PC3, CDH19, BAIAP2L2,
GHDC, RAPSN, PIP5K1C, IL17RD, TMEM109, SULT1A1, SPG21, NHERF1, LIPG, CBX3P8, NANOS1, TMEM125, SNTA1, EMP2, NCCRP1, REEP5, HACD1, LGALS3BP, SPNS1, FAM151A, ABR, SLC16A8, SMIM1, GSTP1, STXBP2,
PRDM16, PMEL, SELENOW, NLRX1, MGST2, SULF1, SPNS2, BMP6, RFTN1, FGF16, LCN10, PDPN, CLDN19, SHISA5, BMF, ATP13A1, ABHD14B, SPNS3, CABCOCO1, NUDT14, CYP2W1, KATNA1, CD276, ECHDC3, TSC22D4,
DDIT4L, ASPG, EMILIN3, ADCK1, CDH3, LARGE2, DHCR7, COL9A3, ERMN, SARDH, PRKCQ, ALG12, ZMYND15, PRMT6, PIGO, ADSS1, VGLL4, TMEM191B, PRSS33, HLA-K, COL8A2, RLN2, TBC1D10B, DNAJC4, PRSS41,
ARAF, ABHD4, SAMM50, CLCN2, TMEM64, KLK12, TBL1X, AC005682.6, SERPINA1, PITPNA, UPK3A, MAN2A1, IFTAP, AGA, RP11-326A19.5, ACTMAP, MTCO1P12, TMEM147, CA9, CTC-435M10.3, GAS2L1P1, PLXND1, TMBIM4, CDHR5, PPP1R13B,
COMMD6, HTR2C, PRKX, AC012065.5, SNRPGP3, PTGDS, TMEM51, CPZ, IDH2, CCDC159, RPL36AP29, LEPROTL1, SLC7A4, SCAP, EXTL3, TMC6, IGFALS, DHRSX, KCNJ8, CLIC6, LAMA2, HAND2, COLEC12, TMEM135, DCPS,
BACE2, PIGS, CTSO, ZDHHC4, ADRA2C, NTNG1, ABCD1, NUDT7, PI4K2A, ALDH4A1, GGT1, MOCS1, ENTPD8, HS1BP3, CLTRN, FLRT3, SLC9B2, CTD-2012J19.2, MRPS18A, STRA6, FCGRT, SLC25A30, PDK2, COQ8B, MPDU1

Transcription factor: PGR (progesterone receptor)
